JUN ENDOTHELIALCELLOFUMBILICALVEIN HG19
Homo sapiens, ChEA3, ENCODE ChIP-seq library

Content: genes bound by the factor in one ENCODE ChIP-seq experiment

Putative targets (882):
AAK1, ABCA15P, ABCB1, ABCE1, ABCG1, ABI3, ABITRAM, ABLIM1, ABT1, ACBD5, ACCS, ACSL4, ACSS3, ACTA2, ACVRL1, ADAM9, ADGRF1, ADGRL4, ADNP2, AGPAT4, AKAP4, AKT3, AKTIP, ALDH7A1, ALOX5AP,
ALS2, ALS2CL, AMHR2, AMOTL2, AMZ2P1, ANAPC10, ANKRD1, ANKRD33, ANKRD40, ANKS1A, ANXA1, ANXA2, ANXA3, AP1M1, AP2A2, AP2B1, AP2S1, AP3M2, APOLD1, APTX, ARF4, ARFGEF2, ARG2, ARHGDIB, ARHGEF12,
ARID5B, ARIH1, ARL11, ARL14, ARL16, ARL6IP5, ASAP1, ASPH, ATF3, ATF7IP, ATG5, ATN1, ATP5MC1, ATP9B, B3GAT3, BABAM2, BATF, BBC3, BCL10, BCL9, BCL9L, BDP1, BFSP1, BHLHE40, BIRC2,
BLVRB, BMAL2, BMP10, BRAF, BTBD19, BTBD7, BTG3, BTLA, BUD31, C1GALT1, C1QTNF6, C3AR1, CA13, CALCRL, CALD1, CALHM4, CALHM5, CAMK2D, CAMSAP1, CAMTA1, CANT1, CAP2, CAPN15, CAPN2, CARD16,
CASP12, CASP4, CASP7, CATSPERT, CAVIN2, CAVIN3, CCDC149, CCDC159, CCDC70, CCL14, CCL2, CCN1, CCNI, CCRL2, CD109, CD151, CD2BP2, CDC42, CDK11A, CDK11B, CEP126, CEP135, CEP63, CEP85L, CGA,
CHEK2, CHIC2, CHMP3, CHMP4B, CHRNA1, CHRNB3, CHSY1, CIMAP1C, CLCN3, CLCN4, CLDN16, CLEC14A, CLEC2B, CLEC9A, CLU, CNDP2, CNGB3, CNN3, CNOT9, CNTROB, COBLL1, COG5, COL8A1, COLGALT1, COPS6,
COQ8B, COTL1, CPEB3, CPPED1, CRBN, CREBZF, CRIM1, CRY1, CTDNEP1, CTHRC1, CTNNAL1, CTSE, CTSS, CTTN, CTTNBP2NL, CTU2, CXADR, CXCL8, CYB5D2, CYCS, CYP2R1, CYRIA, CYTOR, DAGLA, DAGLB,
DAPK3, DDAH1, DDB2, DDX10, DDX21, DDX60L, DEPDC4, DESI1, DHX32, DIAPH1, DIAPH3, DIPK1B, DIRC1, DKK1, DLEU2, DLGAP1-AS1, DNAAF19, DNAJB1, DNAJB2, DNAJC27, DNAJC27-AS1, DOCK7, DRAM1, DRP2, DSTN,
DTNA, DUS4L, DUSP1, DUSP14, DUSP16, DUSP23, DUSP6, DUSP8, DXO, DYNLT4, ECSCR, EDN1, EEA1, EFTUD2, EHD3, EIF1, EIF4E, ELF1, ELK3, ELL2, ELP1, EMP1, EMP3, ENC1, ENSA,
ENTPD3-AS1, EPB41, EPC2, EPHB2, EPHX4, EPS8L3, ERCC1, ERLIN2, ERRFI1, ESM1, ESYT1, ESYT2, EVI2B, EVI5, EXOC6, EXT1, F3, FABP4, FADD, FAM111B, FAM124B, FAM131A, FAM184A, FAM53C, FAM86DP,
FAP, FAS, FBXO30, FCHSD2, FLI1, FLRT2, FLRT3, FOSB, FOSL2, FOXO3, FRMD5, FRMD6-AS1, FURIN, GAB2, GABARAPL1, GADD45A, GARIN2, GARIN5A, GAS5, GATA3, GBE1, GBP2, GBP3, GCNT1, GDF3,
GEMIN8, GIMAP5, GIT2, GLI3, GLIPR1L2, GLRX, GLS, GLYCTK, GNGT2, GNRH1, GPR137C, GPR176, GPR3, GPX4, GSK3B, GSTO1, GTF2H1, GTF3A, GTF3C1, GTPBP2, GYPC, H2AC12, H2AC14, H2AC16, H2AC4,
H2BC12, H2BC14, H3-3B, H3C2, H4C2, H4C3, H4C5, H4C8, HAUS5, HBP1, HCFC1R1, HCRT, HDAC7, HECA, HEG1, HES4, HGS, HHEX, HIVEP1, HMMR, HOXC10, HPS5, HRCT1, HRH1, HSCB,
HSF2BP, HSPA5, HSPBAP1, HTR1D, HYMAI, IBA57, ICA1, ID1, IFIT3, IFRD1, IFT20, IFT57, IKBKG, IL1A, IL31RA, IL32, IL4R, IL6, IL7R, ING4, INTU, IQCN, IQGAP3, IRF2BP2, IRF2BPL,
IRF6, ISG20, ITGA2, ITGBL1, ITIH4, ITPKC, ITPRIP, JOSD1, JUN, JUND, KATNB1, KATNIP, KCNH4, KCTD20, KDM2B, KIF14, KIF18A, KISS1, KLF11, KLF6, KLHL3, KLHL4, KLHL41, KLHL6, KLRG1,
KMT2E, KMT2E-AS1, KMT5C, KPNA4, KRT18, KRT19, KRT8, KRT80, KYAT1, LAMC1, LARS1, LCMT1, LDHAL6A, LETM2, LINC00102, LINC00111, LINC00114, LINC00161, LINC00235, LINC00460, LINC01235, LMNA, LMOD3, LOXL3, LPAR6,
LPXN, LRRC23, LRRC70, LRRC8A, LRRFIP2, LRRK2, LRRTM2, LTN1, LUC7L2, LY6K, LY75, LY75-CD302, LY96, LYPD1, LYPLA2, LYVE1, LZTFL1, MAD2L1BP, MAD2L2, MAFF, MAFK, MAGOHB, MAP3K10, MAPK6, MAPKAPK5,
MARCHF4, MARCHF5, MARCHF7, MAST2, MBNL1, MBNL2, MCL1, MED15, MEGF6, MELTF, METTL15, MICAL2, MICALL1, MIER2, MINDY1, MIR1252, MIR1288, MIR1296, MIR154, MIR155, MIR21, MIR2116, MIR218-1, MIR23A, MIR24-2,
MIR27A, MIR30A, MIR3143, MIR3146, MIR3151, MIR3165, MIR3188, MIR3197, MIR3198-2, MIR3200, MIR3661, MIR377, MIR3926-1, MIR3926-2, MIR3973, MIR4282, MIR4439, MIR4462, MIR4470, MIR4471, MIR4492, MIR4505, MIR4645, MIR4720, MIR4733,
MIR4748, MIR4757, MIR496, MIR541, MIR548F1, MIR548G, MIR583, MIR614, MIR620, MIR623, MIR760, MIR936, MIR942, MKLN1, MLF1, MMGT1, MMP10, MMP7, MNT, MPP4, MPV17, MRPL1, MRPL46, MRPL57, MRPS11,
MS4A10, MSMO1, MT2A, MTMR2, MXD1, MYCT1, MYEF2, MYL6, N4BP1, NAGS, NAV3, NBEAL1, NCBP1, NCEH1, NDRG1, NEAT1, NECTIN2, NEGR1, NEK6, NEK7, NEU1, NEXN, NF1, NFATC2, NIBAN2,
NLRC5, NME1, NME1-NME2, NNMT, NNT, NOCT, NOD1, NOLC1, NOP53, NR1D1, NR1D2, NRIP3, NTN4, NUBPL, NUDCD1, NUDCD2, NUDT18, NUMB, NUP42, NXT2, OCIAD1, OPN1SW, OR7G3, ORMDL3, P4HTM,
PA2G4P4, PABIR3, PAFAH1B2, PAK1, PAPPA, PAPSS2, PARD6B, PARP2, PARP4, PATE2, PCAT19, PCNX2, PDAP1, PDCD1LG2, PECAM1, PEX5, PHF10, PI16, PICALM, PIK3C2A, PITHD1, PJA2, PKD1L1, PKIG, PLAU,
PLEK2, PLOD2, PMCH, PMFBP1, PNPLA3, POGLUT3, POLD4, POLR1F, POLR2M, PPA1, PPBPP2, PPP1R15A, PPP1R2C, PPP2CA, PPP2R5B, PRC1, PRDM10, PRDM10-DT, PRDM4, PRECSIT, PRKAG3, PRNP, PRUNE1, PSMD3, PSME4,
PSMG2, PTGR1, PTPRB, PTPRH, PUM3, PURB, PXT1, PYY, QSER1, RAB11B, RAB11FIP3, RAB13, RAB30, RAD23A, RALGAPA1, RANBP6, RAPGEF3, RBKS, RBM25, RBM42, RERE, RFX1, RGS2, RHCG, RHOBTB2,
RHOJ, RHOQ, RIN1, RIN2, RIN3, RNF10, RNF122, RNF139, RNF149, RNF166, RNF168, RNF217, RNF44, RPL24, RPL27, RPN2, RPP14, RPPH1, RPS27, RPS29, RRAS, RRP1B, RTN4, RUSC2, S100A2,
S100A3, SAMSN1, SARAF, SAT1, SCAF1, SCARNA16, SCARNA27, SCN4A, SCOC, SCRN1, SCYL2, SCYL3, SDCBP, SEC14L1, SEMA3C, SEMA4D, SEMA6B, SERPINB8, SERPINB9P1, SERTAD4, SFTA1P, SGMS2, SH2D5, SH3BP5, SH3D19,
SH3TC2, SHC3, SHC4, SHTN1, SIK3, SKA3, SLC1A5, SLC22A24, SLC22A4, SLC25A19, SLC25A26, SLC25A44, SLC25A45, SLC26A2, SLC35G2, SLC36A4, SLC38A6, SLC44A1, SLC45A3, SLC45A4, SLC49A4, SLC5A11, SLC67A1, SLC7A11, SLC7A8,
SLC8A1, SLFN12, SMARCA2, SMG9, SNAP23, SNHG15, SNHG20, SNORA15, SNORA49, SNORA60, SNORA9, SNORD11, SNORD114-1, SNORD114-2, SNORD114-20, SNORD114-21, SNORD114-22, SNORD114-23, SNORD114-24, SNORD114-26, SNORD114-27, SNORD114-28, SNORD114-29, SNORD114-3, SNORD114-31,
SNORD114-4, SNORD114-5, SNORD114-6, SNORD44, SNORD45B, SNORD70, SNORD74, SNORD75, SNORD76, SNORD77, SNORD83A, SNORD93, SNX29, SNX5, SP140L, SPAG9, SPARC, SPATA12, SPATA2L, SPATS2, SPIRE1, SRBD1, SREBF2, SRGN, SRPX2,
SRSF5, SSBP3, SSH2, ST6GALNAC3, ST7-AS2, STAB1, STK40, STX12, STX1A, SUMF2, SYAP1, SYT11, TAF11, TANK, TBC1D15, TBC1D25, TBC1D9, TBL1X, TCEAL1, TCN1, TEAD1, TEX38, TFPI, TGFBR2, THAP9,
THOC6, TIPRL, TIRAP, TLR4, TLR6, TM4SF1, TM4SF18, TMCO2, TMEM154, TMEM156, TMEM205, TMEM39B, TMEM71, TMEM87B, TMPRSS11D, TMTC4, TNFAIP1, TNFRSF12A, TOR1AIP2, TPP1, TRAPPC1, TRAPPC2B, TRIB1, TRIM25, TRIM47,
TRIM8, TRIP6, TRMT5, TSPAN31, TSTD2, TTC1, TTC9B, TUBA1A, TUBA1C, TUBG2, TXLNB, TXNDC15, TXNDC16, TXNL1, TXNRD3, UBALD2, UBC, UBE2H, UBE2J1, UBE2R2, UBE4A, UBQLN1, UBXN4, UCN2, UGT2B7,
UMPS, UNC79, UPP1, USP12, USP3, USP37, USP9X, UTS2B, UVRAG, UXS1, VAMP5, VAV2, VEZF1, VIM, VOPP1, VPS37B, VTRNA1-1, VTRNA1-2, VWA5A, WBP2, WDFY1, WDR74, XKR6, YAP1, YBX3,
YES1, YPEL2, YTHDC2, ZBTB21, ZBTB37, ZC3H12C, ZC3H4, ZFP91, ZFP91-CNTF, ZFYVE27, ZFYVE9, ZKSCAN1, ZMYND11, ZNF175, ZNF276, ZNF335, ZNF367, ZNF460, ZNF543, ZNF547, ZNF548, ZNF561, ZNF593, ZNF620, ZNF674,
ZNF687, ZNF697, ZNF702P, ZNF792, ZNF827, ZSCAN31, ZZEF1
